Set: Rab-GTPase-TBC domain
Species: Saccharomyces cerevisiae
Database: YeastEnrichr library InterPro Domains 2019
Set type: genes whose proteins contain a domain or belong to a family

Genes (11):
BUB2, MDR1, GYP8, GYP6, GYP1, OCA5, MSB4, MSB3, GYP7, GYP5, GYL1
